TG(20:3(5Z,8Z,11Z)/24:0/20:4(5Z,8Z,11Z,14Z))
Homo sapiens, Harmonizome dataset HMDB Metabolites of Enzymes

Link: http://www.hmdb.ca/metabolites/HMDB50984
Set type: metabolite
Association: protein-metabolite associations by manual literature curation
Measurement: association by literature curation

Genes (34):
- APOE (apolipoprotein E)
- PLB1 (phospholipase B1)
- PNLIPRP1 (pancreatic lipase related protein 1)
- CPT1A (carnitine palmitoyltransferase 1A)
- LIPA (lipase A, lysosomal acid type)
- APOB (apolipoprotein B)
- CETP (cholesteryl ester transfer protein)
- MGLL (monoglyceride lipase)
- APOA1 (apolipoprotein A1)
- PNLIPRP2 (pancreatic lipase related protein 2 (gene/pseudogene))
- PNLIP (pancreatic lipase)
- SLC27A1 (solute carrier family 27 member 1)
- APOC3 (apolipoprotein C3)
- PNPLA4 (patatin like domain 4, phospholipase and triacylglycerol lipase)
- MOGAT2 (monoacylglycerol O-acyltransferase 2)
- LIPF (lipase F, gastric type)
- MTTP (microsomal triglyceride transfer protein)
- CPT1B (carnitine palmitoyltransferase 1B)
- LPL (lipoprotein lipase)
- LIPE (lipase E, hormone sensitive type)
- CES1 (carboxylesterase 1)
- P4HB (prolyl 4-hydroxylase subunit beta)
- CEL (carboxyl ester lipase)
- LIPG (lipase G, endothelial type)
- DGAT2 (diacylglycerol O-acyltransferase 2)
- MOGAT3 (monoacylglycerol O-acyltransferase 3)
- CPT2 (carnitine palmitoyltransferase 2)
- PNPLA3 (patatin like domain 3, 1-acylglycerol-3-phosphate O-acyltransferase)
- CD36 (CD36 molecule (CD36 blood group))
- DGAT1 (diacylglycerol O-acyltransferase 1)
- LIPC (lipase C, hepatic type)
- APOA4 (apolipoprotein A4)
- APOA5 (apolipoprotein A5)
- MOGAT1 (monoacylglycerol O-acyltransferase 1)
